Transcription factor: snpc-3.4 (snRNA-activating protein complex subunit 3)
Species: Caenorhabditis elegans
Database: TFLink, small- and large-scale evidence

Targets (243):
klp-16, rpl-3, ttc-7, hex-3, rpb-12, hrpu-1, piit-1, glh-2, clec-169, ctf-4, pcs-1, drr-2, bmk-1, his-1, cox-5A, lep-2, skpt-1, rps-19, swp-1, dnj-28, atp-1, smc-6, apb-1, rpl-41.2, kvs-3,
hsp-90, vps-32.1, wve-1, sre-23, syp-4, algn-13, twk-5, alg-5, cyc-1, eef-1G, lin-9, srh-269, eif-2Bgamma, nmat-2, cnk-1, top-2, rps-28, tofu-6, cul-4, nasp-2, rpn-3, mei-2, gpd-1, eef-2, rpi-2,
hcp-3, nxt-1, rib-2, pgk-1, supr-1, icd-2, ugt-12, rod-1, rps-15, ska-3, syp-3, rga-3, act-3, sor-3, hecw-1, act-1, ntl-11, sup-35, tbb-1, mdt-19, zen-4, knl-3, clsp-1, hsp-110, mog-4,
chs-1, egrh-2, swsn-3, rpb-11, dnj-13, spe-39, rps-11, cox-6A, ekl-4, hat-1, egg-5, sas-5, nmad-1, par-2, rpl-7A, atx-2, rab-5, rab-18, hsp-1, dcs-1, suf-1, pcn-1, larp-1, prp-19, klp-7,
vamp-7, gei-14, zhp-2, ubc-9, cyp-13A2, ddp-1, emb-1, rpl-5, mex-1, mlcd-1, smn-1, spat-2, rme-2, rnf-121, act-2, rsp-1, ruvb-2, dnsn-1, coh-4, gst-27, oma-1, cogc-2, tag-115, sna-2, mes-6,
acs-13, cdc-48.1, col-63, cye-1, pqn-21, eef-1A.1, rpl-38, slc-25A32, ran-1, cox-6B, fbxb-85, cec-5, srz-97, rpl-12, sgo-1, mdt-6, hsp-60, mrpl-23, plrg-1, hsb-1, lin-7, cox-5B, cpg-1, cept-2, set-16,
lea-1, bag-1, rec-8, vig-1, tasp-1, thoc-7, pcrg-1, sec-31, tba-2, eif-3.C, afmd-2, cpg-2, mcrs-1, egg-1, cyc-2.1, his-3, clec-57, gfat-1, fust-1, chst-1, epc-1, scc-2, coh-3, rpl-18A, mrps-28,
ash-2, lr, gpa-1, unc-85, nra-2, rps-12, unc-31, cct-5, pid-5, aly-2, egg-4, klp-15, rbm-39, hcp-1, gpap-1, fre-1, rsp-2, rfc-4, set-21, puf-3, snr-4, perm-1, lin-54, syp-5, icd-1,
syp-6, cbd-1, trap-3, cup-14, rpl-29, lin-5, hcp-4, rps-20, rpl-15, lin-23, attf-2, his-48, gpr-2, hrpk-1, rgr-1, hsr-9, npp-3, rnr-1, wip-1, kbp-4, daf-10, puf-11, xrn-2, sec-61.B, klp-18,
idhg-1, mex-5, cct-8, tag-77, lin-53, inx-7, rpl-35, let-99, spn-4, col-38, hmg-6, hach-1, cpz-1, nol-10, rpl-23, mcm-2, sec-61.G, rpl-21
